Set: SAADL(WBbt:0005007)
Species: Caenorhabditis elegans
Database: WormEnrichr library Anatomic Associations WormBase 2018
Set type: genes associated with an anatomical structure

Genes (14):
- npr-1 (Neuropeptide receptor npr-1)
- unc-17 (Vesicular acetylcholine transporter unc-17)
- lim-4 (LIM/homeobox protein lim-4)
- rig-5 (Ig-like domain-containing protein)
- rig-6 (Contactin rig-6)
- unc-42 (Homeobox protein unc-42)
- acr-15 (Acetylcholine receptor subunit alpha-type acr-15)
- acc-1 (Acetylcholine-gated chloride channel subunit acc-1;Ligand-gated ion channel 50)
- grk-2 (G protein-coupled receptor kinase 2)
- lad-2 (Ig-like domain-containing protein;Neuroglian)
- flp-12 (FMRF-Like Peptide)
- flp-7 (TPMQRSSMVRF-amide 2)
- pdf-1 (Pigment dispersing factor homolog pdf-1)
- sox-3 (Transcription factor sox-3)
